Set: LIN52
Species: Homo sapiens
Database: Harmonizome dataset Pathway Commons Protein-Protein Interactions
Description: lin-52 DREAM MuvB core complex component.  (NCBI Entrez Gene Database, 91750)
Link: http://www.ncbi.nlm.nih.gov/gene/91750
Set type: interacting protein
Association: protein-protein associations from low-throughput or high-throughput protein-protein interaction data
Measurement: association by data aggregation

Genes (44):
- TSNAX (translin associated factor X)
- TMLHE (trimethyllysine hydroxylase, epsilon)
- SRP9 (signal recognition particle 9)
- TMOD3 (tropomodulin 3)
- E2F4 (E2F transcription factor 4)
- RPLP1 (ribosomal protein lateral stalk subunit P1)
- CCNA2 (cyclin A2)
- LIN54 (lin-54 DREAM MuvB core complex component)
- H4C6 (H4 clustered histone 6)
- CDK2 (cyclin dependent kinase 2)
- SLC4A2 (solute carrier family 4 member 2)
- NCOR1 (nuclear receptor corepressor 1)
- CSTB (cystatin B)
- PRDX5 (peroxiredoxin 5)
- S100A7 (S100 calcium binding protein A7)
- PARK7 (Parkinsonism associated deglycase)
- L3MBTL2 (L3MBTL histone methyl-lysine binding protein 2)
- RBL2 (RB transcriptional corepressor like 2)
- HSBP1 (heat shock factor binding protein 1)
- RPLP2 (ribosomal protein lateral stalk subunit P2)
- PDAP1 (PDGFA associated protein 1)
- CCNE2 (cyclin E2)
- NPM1 (nucleophosmin 1)
- TFDP2 (transcription factor Dp-2)
- GOLGA4 (golgin A4)
- B2M (beta-2-microglobulin)
- E2F5 (E2F transcription factor 5)
- MYBL1 (MYB proto-oncogene like 1)
- RBBP4 (RB binding protein 4, chromatin remodeling factor)
- TFDP1 (transcription factor Dp-1)
- LIN9 (lin-9 DREAM MuvB core complex component)
- TBL1XR1 (TBL1X/Y related 1)
- MYL11 (myosin light chain 11)
- EIF4H (eukaryotic translation initiation factor 4H)
- LIN37 (lin-37 DREAM MuvB core complex component)
- HNRNPA2B1 (heterogeneous nuclear ribonucleoprotein A2/B1)
- MYBL2 (MYB proto-oncogene like 2)
- NSFL1C (NSFL1 cofactor)
- DYRK1A (dual specificity tyrosine phosphorylation regulated kinase 1A)
- MYL12A (myosin light chain 12A)
- SIN3A (SIN3 transcription regulator family member A)
- HDAC3 (histone deacetylase 3)
- ISCU (iron-sulfur cluster assembly enzyme)
- GSTM3 (glutathione S-transferase mu 3)
